Transcription factor: Mafa (MAF bZIP transcription factor A)
Species: Mus musculus
Database: TFLink, small-scale evidence

Targets (10):
- G6pc2 (glucose-6-phosphatase, catalytic, 2): chromatin immunoprecipitation assay, inferred by curator [GTRD, TRRUST]; PMID 18753309, 29087512, 27924024
- Glp1r (glucagon-like peptide 1 receptor): inferred by curator [TRRUST]; PMID 17149590, 29087512
- Ins2 (insulin II): chromatin immunoprecipitation assay, inferred by curator [GTRD, TRRUST]; PMID 21830322, 16461554, 29087512, 27924024
- Nfe2l1 (nuclear factor, erythroid derived 2,-like 1): inferred by curator [TRRUST]; PMID 29087512, 11025215
- Nkx6-1 (NK6 homeobox 1): inferred by curator [TRRUST]; PMID 17149590, 29087512
- Nrf1 (nuclear respiratory factor 1): inferred by curator [TRRUST]; PMID 29087512, 11025215
- Pcsk1 (proprotein convertase subtilisin/kexin type 1): inferred by curator [TRRUST]; PMID 17149590, 29087512
- Pcx (pyruvate carboxylase): inferred by curator [TRRUST]; PMID 17149590, 29087512
- Pdx1 (pancreatic and duodenal homeobox 1): inferred by curator [TRRUST]; PMID 17149590, 29087512, 12551916, 18522939
- Slc2a2 (solute carrier family 2 (facilitated glucose transporter), member 2): inferred by curator [TRRUST]; PMID 17149590, 29087512
